Organism: Caenorhabditis elegans
Source: Gene Ontology annotations
Aspect: biological process
Evidence codes: IBA biological aspect of ancestor; IDA direct assay; IEA electronic annotation; IGI genetic interaction; IMP mutant phenotype

Genes annotated directly (32):
- ain-1 (ALG-1 INteracting protein): involved in, IDA PMID:16109369
- aipl-1 (Anaphase-promoting complex subunit 4-like WD40 domain-containing protein): involved in, IGI with unc-78 PMID:21551072
- aspm-1 (Calponin-homology (CH) domain-containing protein): involved in, IMP PMID:19219036
- brc-2 (DNA repair protein brc-2): involved in, IMP PMID:15798199
- cdc-48.1 (Transitional endoplasmic reticulum ATPase homolog 1): involved in, IEA
- cdc-48.2 (Transitional endoplasmic reticulum ATPase homolog 2): involved in, IEA
- cdk-5 (Cyclin-dependent-like kinase 5): involved in, IMP (has input lin-10) PMID:22252129
- cdka-1 (Cyclin-dependent kinase 5 activator 1): involved in, IMP (has input lin-10) PMID:22252129
- cmd-1 (Calmodulin;EF-hand domain-containing protein): involved in, IMP PMID:19219036
- csnk-1 (Casein kinase I gamma): involved in, IMP (has input ppk-1) PMID:18694560
- ect-2 (Protein ECT2): involved in, IMP PMID:16580995
- frk-1 (Fer-related kinase 1): involved in, IMP PMID:15958510
- hmp-1 (Alpha-catenin-like protein hmp-1;Vinculin): involved in, IMP PMID:12847081
- hmp-2 (Armadillo/beta-catenin-like repeat protein;Beta-catenin-like protein hmp-2): involved in, IMP PMID:15958510
- ipla-1 (Intracellular phospholipase A1): involved in, IMP PMID:18497747
- jac-1 (Fibronectin type-III domain-containing protein;Juxtamembrane domain-associated catenin): involved in, IGI with hmp-1 PMID:12847081
- lin-5 (Spindle apparatus protein lin-5): involved in, IMP PMID:19219036
- lnp-1 (Endoplasmic reticulum junction formation protein lunapark;Endoplasmic reticulum junction formation protein lunapark-1): involved in, IDA PMID:18279315
- madd-2 (E3 ubiquitin-protein ligase TRIM9): involved in, IMP (has input mig-10; happens during axon midline choice point recognition) PMID:21338947
- magi-1 (Guanylate kinase;Membrane-associated guanylate kinase, WW and PDZ domain-containing protein 2;PDZ domain-containing protein): involved in, IMP PMID:19242552
- mex-5 (Zinc finger protein mex-5): involved in, IGI with mex-6 PMID:18199581; IMP PMID:18199581
- mex-6 (Zinc finger protein mex-6): involved in, IGI with mex-5 PMID:18199581
- pkhm-2 (PH domain-containing protein;RUN domain-containing protein): involved in, IBA
- pry-1 (Axin-like protein pry-1): involved in, IMP (has input wrm-1) PMID:17276345; IMP (has input lit-1) PMID:17276345
- sand-1 (Vacuolar fusion protein MON1 homolog): involved in, IMP PMID:17203072
- spe-6 (Serine/threonine-protein kinase spe-6): involved in, IMP PMID:8417991
- tbx-2 (T-box protein 2): involved in, IMP PMID:17005176
- tmem-231 (Transmembrane protein 231): involved in, IBA
- ubc-9 (SUMO-conjugating enzyme UBC9): involved in, IMP (has input tbx-2; occurs in nucleus) PMID:16701625
- ulp-1 (Sentrin-specific protease): involved in, IMP PMID:15107848
- unc-51 (Serine/threonine-protein kinase unc-51): involved in, IMP PMID:16887826
- wrm-1 (Armadillo repeat-containing protein wrm-1): involved in, IDA PMID:10380924; IMP PMID:9288750

Further genes annotated to more specific terms (111):
lab-1, zwl-1, pat-4, erm-1, szy-20, unc-104, chs-1, vhp-1, ulp-4, rme-1, F19C7.8, ric-7, emb-9, cgt-2, daf-2, ufd-1, pdf-1, zmp-2, W09G3.8, spv-1, egg-1, tomm-7, cnt-1, egg-2, wve-1,
nfm-1, daf-28, rab-10, icd-2, ndc-80, uev-1, prmt-1, F11C1.7, lon-2, dpy-23, gar-3, asna-1, ubxn-2, bub-1, F41H10.4, sma-9, rom-3, ccd-5, pag-3, toca-2, air-1, vha-19, knl-1, mff-2, dhc-1,
cyd-1, mff-1, atx-2, ftt-2, snpn-1, vps-34, bbs-8, wts-1, cyk-3, npr-1, nrx-1, rod-1, npl-4.1, unc-43, ubc-13, spdl-1, egg-4, F10C2.5, sgk-1, cye-1, sam-10, gopc-1, dkf-1, fsn-1, rom-4,
icd-1, kgb-1, frpr-18, pmk-1, grdn-1, rme-6, gex-3, glo-2, mig-14, gpn-1, lin-40, egg-3, wdr-20, cdk-2, kpc-1, toca-1, rab-8, wdr-48, vps-35, plc-1, cgt-3, ubxn-3, cgt-1, T02G5.3, egg-5,
C03H12.1, aak-2, flp-2, arf-6, adbp-1, zyg-1, ath-1, nra-2, aex-4, cbd-1, nhr-14

GO term: regulation of protein localization
Any process that modulates the frequency, rate or extent of any process in which a protein is transported to, or maintained in, a specific location.
Identifier: GO:0032880
Synonyms: regulation of cellular protein localisation; regulation of cellular protein localization; regulation of protein localisation
Parent terms: is a regulation of localization
Regulates: regulates intracellular protein localization
Child terms with annotated genes: regulation of establishment of protein localization (41); regulation of protein localization to cell-cell junction (3); regulation of protein localization to nucleus (21); regulation of protein localization to synapse (8); regulation of protein localization to cilium (3); regulation of protein localization to mitochondrion (1); negative regulation of protein localization (24); positive regulation of protein localization (64); regulation of protein localization to cell periphery (22); regulation of protein localization to centrosome (8); regulation of asymmetric protein localization involved in cell fate determination (3); regulation of protein localization to kinetochore (7); regulation of protein localization to membrane (19); regulation of protein localization to endoplasmic reticulum (2); regulation of protein localization to chromatin (2); regulation of protein localization to endosome (2); regulation of protein localization to cell leading edge (1); regulation of protein localization to cell surface (6)
